GO term: eukaryotic initiation factor eIF2 binding
Species: Saccharomyces cerevisiae S288C
Database: Gene Ontology annotations
Description: Binding to eukaryotic initiation factor eIF2, a protein complex involved in the initiation of ribosome-mediated translation.
Identifier: GO:0071074
Parent terms: is a translation initiation factor binding
Aspect: molecular function
Evidence codes: IBA biological aspect of ancestor; IDA direct assay

Genes annotated directly (6):
- IMT1 (tRNA-Met): enables, IDA PMID:14698289
- IMT2 (tRNA-Met): enables, IDA PMID:14698289
- IMT3 (tRNA-Met): enables, IDA PMID:14698289
- IMT4 (tRNA-Met): enables, IDA PMID:14698289
- TIF5 (translation initiation factor eIF5): enables, IBA
- YNCC0008W (tRNA-Met): enables, IDA PMID:14698289
